Organism: Homo sapiens
Source: miEAA, miRTarBase mature

microRNAs (38):
hsa-miR-561-5p, hsa-miR-940, hsa-miR-3117-5p, hsa-miR-6844, hsa-miR-423-3p, hsa-miR-335-5p, hsa-miR-6808-5p, hsa-miR-6893-5p, hsa-miR-18a-3p, hsa-miR-15b-5p, hsa-miR-8077, hsa-miR-6757-3p, hsa-miR-5000-3p, hsa-miR-6893-3p, hsa-miR-6830-5p, hsa-miR-4663, hsa-miR-513c-5p, hsa-miR-296-3p, hsa-miR-221-3p, hsa-miR-92a-3p, hsa-miR-4436a, hsa-miR-2113, hsa-miR-4769-3p, hsa-miR-218-5p, hsa-miR-1827,
hsa-miR-1229-3p, hsa-miR-6882-3p, hsa-miR-370-3p, hsa-miR-193a-5p, hsa-miR-1-3p, hsa-miR-6817-5p, hsa-miR-4649-3p, hsa-miR-8080, hsa-miR-1976, hsa-miR-1197, hsa-miR-1286, hsa-miR-7160-5p, hsa-miR-514b-5p

microRNA set: NUP210
